Gene set: ABa ABp EMS synchronous division early emb WBPhenotype:0001124
Species: Caenorhabditis elegans
Database: WormEnrichr library Phenotypes WormBase 2018
Set type: genes associated with a phenotype

Genes (9):
- mei-1 (Meiotic spindle formation protein mei-1)
- puf-3 (PUM-HD domain-containing protein)
- cyp-31A2 (CYtochrome P450 family)
- gpr-1 (G-protein regulator 1)
- hel-1 (Spliceosome RNA helicase DDX39B homolog)
- gpr-2 (G-protein regulator 2)
- smc-4 (Structural maintenance of chromosomes protein 4)
- mesp-1 (MEiotic SPindle)
- cye-1 (G1/S-specific cyclin-E)
